Organism: Bos taurus
Source: Gene Ontology annotations
Aspect: molecular function
Evidence codes: IBA biological aspect of ancestor; IEA electronic annotation

Genes annotated directly (2):
- GNE: enables, IEA; IBA
- NAGK: enables, IEA

GO term: N-acylmannosamine kinase activity
Catalysis of the reaction: ATP + N-acyl-D-mannosamine = ADP + N-acyl-D-mannosamine 6-phosphate.
Identifier: GO:0009384
Parent terms: is a phosphotransferase activity, alcohol group as acceptor; is a carbohydrate kinase activity
